Organism: Homo sapiens
Source: Harmonizome dataset HMDB Metabolites of Enzymes
Set type: metabolite
Association: protein-metabolite associations by manual literature curation
Measurement: association by literature curation

Genes (34):
- APOA1 (apolipoprotein A1)
- APOA4 (apolipoprotein A4)
- APOA5 (apolipoprotein A5)
- APOB (apolipoprotein B)
- APOC3 (apolipoprotein C3)
- APOE (apolipoprotein E)
- CD36 (CD36 molecule (CD36 blood group))
- CEL (carboxyl ester lipase)
- CES1 (carboxylesterase 1)
- CETP (cholesteryl ester transfer protein)
- CPT1A (carnitine palmitoyltransferase 1A)
- CPT1B (carnitine palmitoyltransferase 1B)
- CPT2 (carnitine palmitoyltransferase 2)
- DGAT1 (diacylglycerol O-acyltransferase 1)
- DGAT2 (diacylglycerol O-acyltransferase 2)
- LIPA (lipase A, lysosomal acid type)
- LIPC (lipase C, hepatic type)
- LIPE (lipase E, hormone sensitive type)
- LIPF (lipase F, gastric type)
- LIPG (lipase G, endothelial type)
- LPL (lipoprotein lipase)
- MGLL (monoglyceride lipase)
- MOGAT1 (monoacylglycerol O-acyltransferase 1)
- MOGAT2 (monoacylglycerol O-acyltransferase 2)
- MOGAT3 (monoacylglycerol O-acyltransferase 3)
- MTTP (microsomal triglyceride transfer protein)
- P4HB (prolyl 4-hydroxylase subunit beta)
- PLB1 (phospholipase B1)
- PNLIP (pancreatic lipase)
- PNLIPRP1 (pancreatic lipase related protein 1)
- PNLIPRP2 (pancreatic lipase related protein 2 (gene/pseudogene))
- PNPLA3 (patatin like domain 3, 1-acylglycerol-3-phosphate O-acyltransferase)
- PNPLA4 (patatin like domain 4, phospholipase and triacylglycerol lipase)
- SLC27A1 (solute carrier family 27 member 1)

Gene set: TG(20:4(8Z,11Z,14Z,17Z)/22:2(13Z,16Z)/20:4(8Z,11Z,14Z,17Z))
Link: http://www.hmdb.ca/metabolites/HMDB55636
